# atrial standstill 1

Organism: Xenopus laevis
Source: Alliance of Genome Resources disease annotations
Evidence codes: IEA electronic annotation

A heart conduction disease that is characterized by a transient or permanent absence of electrical and mechanical atrial activity and that has material basis in coinheritance of a variant in the SCN5A gene in combination with a rare connexin-40 genotype.

Associated genes (2):
- gja5.L (gap junction protein alpha 5 L homeolog): implicated via orthology, IEA based on GJA5 (Hsa)
- gja5.S (gap junction protein alpha 5 S homeolog): implicated via orthology, IEA based on GJA5 (Hsa)

Identifier: DOID:0080662
Synonyms: Atrial Cardiomyopathy with Heart Block; Atrial Standstill; Atrial Standstill 1, Digenic; ATRST1; familial cardiomyopathy with conduction disturbance
Parent terms: is a autosomal dominant disease; is a heart conduction disease; is a Atrial Dilation and Standstill; is a Heart Block
